Organism: Mus musculus
Source: Gene Ontology annotations
Aspect: biological process
Evidence codes: IBA biological aspect of ancestor; ISS sequence or structural similarity

Genes annotated directly (1):
- Slc25a51 (solute carrier family 25, member 51): involved in, ISS; IBA

GO term: mitochondrial NAD transmembrane transport
The process in which NAD is transported across a mitochondrial membrane, into or out of the mitochondrion.
Identifier: GO:1990549
Parent terms: is a NAD transmembrane transport
